Organism: Homo sapiens
Source: Enrichr library Human Phenotype Ontology
Set type: genes associated with a phenotype
Resource: http://www.human-phenotype-ontology.org/

Genes (14):
DDOST, ALG11, SRD5A3, PMM2, ALG6, ALG13, COG5, MPI, ALG1, PGM1, DPM3, DPM1, DPAGT1, ALG3

Gene set: Type I transferrin isoform profile (HP:0003642)
